Structure: AS11
Species: Caenorhabditis elegans
Database: WormBase anatomy annotations
Description: Ventral cord motor neuron, innervates dorsal muscles, no ventral counterpart
Identifier: WBbt:0003905
Parent terms: is a AS neuron; is a preanal ganglion neuron

Genes expressed here (22):
- ace-2 (Carboxylic ester hydrolase): WBPaper00049020
- avr-15 (Ig-like domain-containing protein;Neurotransmitter-gated ion-channel transmembrane domain-containing protein): WBPaper00051453 | enriched, WBPaper00066550
- cho-1 (High-affinity choline transporter 1): WBPaper00049020 | enriched, WBPaper00061651
- flp-7 (TPMQRSSMVRF-amide 2): WBPaper00060815 | enriched, WBPaper00066550
- his-62 (putative histone H2B 4): enriched, WBPaper00061651; WBPaper00066550
- lin-29 (C2H2-type domain-containing protein;Zinc finger transcription factor lin-29): WBPaper00003403
- lin-41 (Protein lin-41): WBPaper00061922
- lntl-1 (LIN-24 (Twenty-four) Like): enriched, WBPaper00061651; WBPaper00066550
- mab-5 (Homeobox protein mab-5): WBPaper00062521 | enriched, WBPaper00065841; WBPaper00066550
- nmgp-1 (Neuronal Membrane GlycoProtein): WBPaper00062210
- nsy-7 (Transcription factor nsy-7): WBPaper00060123 | enriched, WBPaper00066550
- sng-1 (Synaptogyrin homolog 1): WBPaper00039786 | enriched, WBPaper00061651; WBPaper00065841
- unc-17 (Vesicular acetylcholine transporter unc-17): WBPaper00049020 | enriched, WBPaper00061651; WBPaper00065841
- unc-4 (Homeobox protein unc-4): WBPaper00060123 | enriched, WBPaper00065841
- unc-42 (Homeobox protein unc-42): WBPaper00003555
- unc-53 (Adapter protein unc-53;Calponin-homology (CH) domain-containing protein): WBPaper00005353 | enriched, WBPaper00061651
- unc-55 (Nuclear hormone receptor unc-55): WBPaper00041941 | enriched, WBPaper00065841
- unc-62 (Homeobox protein unc-62): WBPaper00060123 | enriched, WBPaper00061651; WBPaper00065841
- unc-8 (Degenerin unc-8): WBPaper00060815 | enriched, WBPaper00065841; WBPaper00066550
- vab-3 (Paired box protein 6 homolog): WBPaper00060123 | enriched, WBPaper00066550
- zag-1 (Zinc finger E-box-binding homeobox protein zag-1): WBPaper00060123 | enriched, WBPaper00065841
- zyx-1 (Zyxin): enriched, WBPaper00061651; WBPaper00066550

Genes expressed here: WBPaper00060123 (16):
ceh-100, ceh-18, ceh-20, ceh-21, ceh-30, ceh-38, ceh-39, ceh-41, ceh-44, ceh-48, ceh-58, ceh-74, ceh-82, ceh-88, ceh-89, zfh-2

Genes expressed here: enriched, WBPaper00061651 (34):
- acr-2 (Acetylcholine receptor subunit beta-type acr-2)
- aqp-2 (Aquaporin-9)
- cmd-1 (Calmodulin;EF-hand domain-containing protein)
- eat-6 (Sodium/potassium-transporting ATPase subunit alpha)
- exc-7 (RRM domain-containing protein)
- F28E10.1 (BZIP_Maf domain-containing protein;Flocculation protein FLO11-like;IF rod domain-containing protein;Muscle M-line assembly protein unc-89;Titin;Titin-like;Transposase)
- F43C9.2 (Calmodulin;EF-hand domain-containing protein)
- F57A8.1 (Protein TSSC4)
- frm-1 (Moesin/ezrin/radixin homolog 1)
- gpd-2 (Glyceraldehyde-3-phosphate dehydrogenase 2)
- hil-2 (Histone H1.2)
- his-24 (Histone 24)
- K09F6.13 (Nuclear receptor domain-containing protein)
- lep-5 (ncRNA)
- lfi-1 (Rootletin-like coiled-coil domain-containing protein)
- lin-42 (PAS domain-containing protein;Period protein homolog lin-42)
- linc-25 (ncRNA)
- ND6 (NADH dehydrogenase subunit 6)
- rab-3 (Ras-related protein Rab-3)
- rol-6 (Cuticle collagen rol-6)
- rplp-0 (Large ribosomal subunit protein uL10)
- rrn-3.1 (26S ribosomal RNA)
- sax-7 (Fibronectin type-III domain-containing protein;Neuroglian)
- snt-1 (C2 domain-containing protein;Synaptotagmin-1)
- spc-1 (Spectrin alpha chain)
- sup-1 (Protein SUP-1)
- T10B5.4 (N-acetyltransferase domain-containing protein;aralkylamine N-acetyltransferase)
- tba-1 (Tubulin alpha chain)
- tbb-2 (Tubulin beta-2 chain)
- tpan-1 (Antitoxin)
- unc-44 (AO66 ankyrin;Ankyrin-2;Trans-sialidase;UNC-44;ZU5 domain-containing protein)
- unc-54 (Myosin-4)
- unc-70 (Spectrin beta chain)
- Y53F4B.45 (ncRNA)

Genes expressed here: enriched, WBPaper00061651; WBPaper00065841 (30):
- cpna-5 (Copine family protein 5)
- elt-1 (GATA-type domain-containing protein;Transcription factor elt-1)
- cle-1 (Collagen alpha-1(XVIII) chain;Endostatin domain-containing protein;Fibronectin type-III domain-containing protein)
- oig-5 (Ig-like domain-containing protein)
- F53F8.6 (uncharacterized protein)
- nlr-1 (Neurexin like receptor 1)
- F22F1.2 (non-specific serine/threonine protein kinase)
- nlp-9 (Neuropeptide-Like Protein)
- lin-39 (Homeobox protein lin-39)
- nlp-21 (Neuropeptide-Like Protein)
- unc-3 (Transcription factor unc-3)
- lron-14 (eLRR (extracellular Leucine-Rich Repeat) ONly)
- acr-14 (AcetylCholine Receptor)
- unc-77 (Sodium leak channel NALCN)
- F38B6.6 (Protein O-mannosyl-transferase F38B6.6)
- hecw-1 (E3 ubiquitin-protein ligase hecw-1)
- ZK742.6 (uncharacterized protein)
- madd-4 (Protein madd-4)
- W05E10.5 (GATA zinc finger domain-containing protein 14-like)
- mig-1 (Frizzled-4)
- zzz-1 (G-protein coupled receptors family 1 profile domain-containing protein)
- C13A2.12 (Trichohyalin)
- gbb-2 (Gamma-aminobutyric acid type B receptor subunit 2)
- F47D12.3 (BTB/POZ domain-containing protein)
- npr-2 (G-protein coupled receptors family 1 profile domain-containing protein)
- K09E4.4 (Alpha-N-acetylglucosaminidase)
- tsp-7 (Tetraspanin)
- mab-9 (T-box protein 12)
- K07C11.7 (Calcineurin-like phosphoesterase domain-containing protein;UPF0046 protein K07C11.7)
- F13E9.11 (uncharacterized protein)

Genes expressed here: enriched, WBPaper00061651; WBPaper00065841; WBPaper00066550 (14):
- acs-2 (Medium-chain acyl-CoA ligase ACSF2, mitochondrial)
- C08G9.1 (Activin_recp domain-containing protein)
- C26D10.6 (G protein)
- F46C5.2 (uncharacterized protein)
- K09F6.10 (DNA-directed DNA polymerase)
- K09F6.9 (Major sperm protein)
- nssp-78 (Accessory protein 7b;Zf-C5HC2 domain-containing protein)
- odr-2 (Homolog of Odr-2 (Two);Protein quiver;Protein sleepless)
- twk-13 (Potassium channel domain-containing protein)
- twk-30 (Fibronectin type-III domain-containing protein)
- twk-43 (Potassium channel domain-containing protein)
- twk-7 (TWiK family of potassium channels protein 7)
- unc-80 (Protein unc-80)
- ZK757.2 (uncharacterized protein)

Genes expressed here: enriched, WBPaper00065841 (112):
- abts-3 (Bicarbonate transporter-like transmembrane domain-containing protein)
- acc-1 (Acetylcholine-gated chloride channel subunit acc-1;Ligand-gated ion channel 50)
- acc-4 (Acetylcholine-gated ion channel acc-4;Ligand-Gated ion Channel)
- ace-3 (Carboxylic ester hydrolase)
- acr-18 (AcetylCholine Receptor)
- acr-19 (AcetylCholine Receptor)
- acr-9 (AcetylCholine Receptor)
- agr-1 (Agrin)
- anp-1 (Aminopeptidase)
- asp-9 (Peptidase A1 domain-containing protein)
- B0024.3 (CX domain-containing protein)
- B0198.3 (Protein kinase domain-containing protein)
- C05B5.4 (uncharacterized protein)
- C24H12.2 (pseudo)
- C50E3.6 (Ig-like domain-containing protein)
- C56G2.4 (uncharacterized protein)
- ccb-2 (SH3 domain-containing protein)
- clc-3 (CLaudin-like in Caenorhabditis)
- cutl-19 (Cuticlin-like protein 19)
- dop-3 (Dopamine receptor 3)
- dyc-1 (Dystrophin-like protein 1)
- eff-1 (Protein kinase domain-containing protein)
- EGAP4.1 (uncharacterized protein)
- egl-23 (Potassium channel domain-containing protein)
- egl-5 (Homeobox protein egl-5)
- epac-1 (Rap guanine nucleotide exchange factor 1)
- exp-1 (Gamma-aminobutyric acid receptor exp-1)
- F08D12.12 (RING-type domain-containing protein)
- F08F3.1 (uncharacterized protein)
- F08G5.19 (ncRNA)
- F09F9.5 (MARVEL domain-containing protein)
- F11C1.4 (Lipid droplet-associated hydrolase)
- F21A9.1 (PRELI/MSF1 domain-containing protein)
- F21A9.2 (C2H2-type domain-containing protein)
- F26E4.3 (putative peptidase C1-like protein F26E4.3)
- F29B9.12 (uncharacterized protein)
- F31F7.2 (VWFA domain-containing protein)
- F38G1.3 (Protein quiver)
- F46C5.4 (uncharacterized protein)
- F54E4.4 (ShKT domain-containing protein)
- F54F12.2 (DUF1980 domain-containing protein;PGG domain-containing protein)
- F55C12.4 (uncharacterized protein)
- flp-18 (SVPGVLRF-amide 3)
- fmil-1 (GAIN-B domain-containing protein)
- frpr-16 (G-protein coupled receptors family 1 profile domain-containing protein)
- gab-1 (Gamma-aminobutyric acid receptor subunit beta)
- gbb-1 (G-protein coupled receptors family 3 profile domain-containing protein;Gamma-aminobutyric acid type B receptor subunit 1)
- glb-15 (Globin family profile domain-containing protein)
- glb-22 (GLOBIN domain-containing protein;Globin domain-containing protein)
- glb-7 (Globin domain-containing protein)
- gopc-1 (Golgi-associated PDZ and coiled-coil motif-containing protein)
- gtnt-48 (Glycosyltransferase family 92 protein)
- H43I07.4 (uncharacterized protein)
- hot-6 (Protein quiver)
- hot-8 (Protein quiver)
- igcm-1 (B-cell receptor CD22-like)
- K02G10.5 (Solute carrier organic anion transporter family member)
- K03H6.5 (G-protein coupled receptors family 1 profile domain-containing protein)
- K09F6.15 (uncharacterized protein)
- let-756 (Protein let-756)
- lgc-31 (Neur_chan_memb domain-containing protein;Neurotransmitter-gated ion-channel transmembrane domain-containing protein)
- lgc-33 (Neurotransmitter-gated ion-channel ligand-binding domain-containing protein)
- lgc-37 (Ligand-Gated ion Channel)
- lgc-39 (Ligand-Gated ion Channel)
- lgc-4 (Ligand-gated ion channel 4)
- lgc-42 (Ligand-Gated ion Channel)
- linc-165 (ncRNA)
- M03E7.1 (Major sperm protein)
- M7.12 (aralkylamine N-acetyltransferase)
- mec-9 (Kunitz/Bovine pancreatic trypsin inhibitor domain protein)
- mig-13 (Abnormal cell migration protein 13)
- ncx-4 (Sodium/calcium exchanger membrane region domain-containing protein)
- nep-26 (Neprilysin)
- npr-19 (G-protein coupled receptors family 1 profile domain-containing protein)
- npr-30 (G-protein coupled receptors family 1 profile domain-containing protein)
- nssp-20 (Activin_recp domain-containing protein)
- pax-2 (Paired box protein 2 homolog)
- pxn-1 (Peroxidasin homolog pxn-1)
- R07D5.2 (G-protein coupled receptors family 1 profile domain-containing protein)
- rhgf-1 (Guanine nucleotide exchange factor)
- rrc-1 (GTPase-activating protein rrc-1)
- slc-36.2 (Amino acid transporter transmembrane domain-containing protein)
- srlf-17 (SXP/RAL-2 family protein Ani s 5-like cation-binding domain-containing protein)
- sto-6 (Band 7 domain-containing protein)
- sulp-2 (STAS domain-containing protein)
- syg-1 (Ig-like domain-containing protein;Synaptogenesis protein syg-1)
- syg-2 (Nephrin;Synaptogenesis protein syg-2)
- T05E11.7 (pseudo)
- T05F1.8 (Phosphate carrier protein, mitochondrial)
- T19C4.5 (GLOBIN domain-containing protein)
- T28D6.4 (Nephrocystin 3-like N-terminal domain-containing protein)
- tag-4 (DBD_Tnp_Mut domain-containing protein)
- talp-3 (TALPid3 (TALPID3) functional homolog)
- tbc-19 (TBC1 domain family member 2B)
- tiam-1 (DH domain-containing protein)
- tlp-1 (Zinc finger protein tlp-1)
- tmc-1 (Transmembrane channel-like protein 1)
- tmc-2 (TMC domain-containing protein;Transmembrane channel-like protein 2)
- twk-17 (Potassium channel domain-containing protein)
- twk-39 (Potassium channel domain-containing protein)
- twk-40 (Potassium channel domain-containing protein)
- twk-48 (Potassium channel domain-containing protein)
- twk-49 (Potassium channel domain-containing protein)
- W10C4.1 (G-protein coupled receptors family 1 profile domain-containing protein)
- Y105E8A.1 (Glutaredoxin domain-containing protein)
- Y53F4B.12 (Amino acid permease/ SLC12A domain-containing protein)
- Y92H12BL.4 (MTTase N-terminal domain-containing protein)
- ZC155.2 (Histone H2A/H2B/H3 domain-containing protein)
- ZK622.5 (Cadherin domain-containing protein)
- ZK673.5 (uncharacterized protein)
- ZK930.7 (RGS domain-containing protein)
- ztf-26 (C2H2-type domain-containing protein)

Genes expressed here: enriched, WBPaper00065841; WBPaper00066550 (36):
- K01A11.1 (Spaetzle domain-containing protein)
- Y34B4A.10 (aECM cysteine-cradle domain-containing protein)
- bar-1 (Beta-catenin/armadillo-related protein 1)
- C50D2.6 (CPG4 domain-containing protein)
- ZK1067.4 (Transmembrane protein 151 homolog)
- C54G7.1 (DUF19 domain-containing protein)
- unc-5 (Netrin receptor unc-5)
- gar-3 (Muscarinic acetylcholine receptor gar-3)
- crb-3 (Syndecan)
- gar-2 (G-protein coupled receptors family 1 profile domain-containing protein;Muscarinic acetylcholine receptor gar-2)
- del-1 (Amiloride-sensitive sodium channel subunit alpha;Degenerin del-1)
- acr-15 (Acetylcholine receptor subunit alpha-type acr-15)
- mihp-1 (MIP-1-5)
- unc-129 (BMP-like protein unc-129)
- C10A4.3 (DUF975 family protein)
- dop-1 (Dopamine receptor 1)
- nrx-1 (Neurexin-3-beta)
- D2007.2 (MSP domain-containing protein;Major sperm protein)
- inx-1 (Innexin)
- sad-1 (Serine/threonine kinase SAD-1)
- sem-4 (Spalt-like protein sem-4)
- lin-17 (Frizzled-4)
- F15G9.6 (LITAF domain-containing protein)
- nlp-15 (Neuropeptide-Like Protein)
- R10E11.5 (Apolipoprotein A1/A4/E domain protein)
- B0563.18 (Transposase)
- zig-10 (Ig-like domain-containing protein)
- C15F1.2 (uncharacterized protein)
- ctbp-1 (C-terminal-binding protein 1)
- npr-7 (G-protein coupled receptors family 1 profile domain-containing protein)
- nlp-11 (Neuropeptide-like peptide 11)
- ZK673.11 (Protein aurora borealis)
- dop-2 (Dopamine receptor 2)
- Y119C1B.3 (Transmembrane protein 26)
- lip-1 (Dual specificity protein phosphatase lip-1)
- nlp-7 (Neuropeptide-like protein 7)

Genes expressed here: enriched, WBPaper00066550 (138):
- hsp-90 (Heat shock protein 90)
- pygo-1 (BZIP domain-containing protein;SH3 domain-containing protein)
- W05H12.2 (pseudo)
- kcnl-4 (Calmodulin-binding domain-containing protein)
- his-61 (Histone H2A)
- memo-1 (Protein MEMO1;Protein memo-1 homolog)
- hil-1 (Histone H1.X)
- arf-5 (ADP-ribosylation factor)
- his-60 (Histone H4)
- far-1 (Fatty-acid and retinol-binding protein 1)
- nap-1 (Nucleosome assembly protein 1-like 1)
- tag-191 (Protein kinase domain-containing protein)
- rfip-1 (FIP-RBD domain-containing protein)
- atgp-2 (Glycosyl hydrolase family 13 catalytic domain-containing protein)
- tol-1 (TIR domain-containing protein)
- crim-1 (Cysteine-rich motor neuron 1 protein;Cysteine-rich motor neuron 1 protein-like)
- F22F7.7 (Gamma-glutamylcyclotransferase;glutathione-specific gamma-glutamylcyclotransferase)
- syd-1 (Rho GTPase-activating protein syd-1)
- nhr-46 (Nuclear Hormone Receptor family)
- unc-82 (Protein kinase domain-containing protein)
- F54C9.9 (Protein KRI1 homolog)
- ric-7 (CRAL-TRIO domain-containing protein;DUF1336 domain-containing protein;uncharacterized protein)
- lec-3 (32 kDa beta-galactoside-binding lectin lec-3;Galectin;gaLECtin)
- T23B5.3 (C3H1-type domain-containing protein;Coiled-coil domain-containing protein)
- F44E5.5 (Heat shock protein 70)
- allo-1 (Allophagy receptor allo-1)
- plr-1 (putative E3 ubiquitin-protein ligase plr-1)
- gnrr-2 (G-protein coupled receptors family 1 profile domain-containing protein)
- far-2 (Fatty-acid and retinol-binding protein 2)
- ZK1307.7 (G-protein coupled receptors family 1 profile domain-containing protein)
- gap-2 (Ras GTPase-activating protein gap-2)
- R107.5 (uncharacterized protein)
- unc-49 (Gamma-aminobutyric acid receptor subunit beta;Neur_chan_memb domain-containing protein;Neurotransmitter-gated ion-channel ligand-binding domain-containing protein;Neurotransmitter-gated ion-channel transmembrane domain-containing protein;uncharacterized protein)
- glb-32 (Globin domain-containing protein)
- tag-196 (Cathepsin F)
- mex-3 (Growth-regulating factor;K Homology domain-containing protein)
- cal-2 (EF-hand domain-containing protein)
- T19D12.6 (Laminin G domain-containing protein)
- drh-2 (pseudo)
- mig-15 (Serine/threonine-protein kinase mig-15)
- mbk-2 (Dual specificity tyrosine-phosphorylation-regulated kinase mbk-2)
- soc-2 (Leucine-rich repeat protein soc-2)
- cmk-1 (Calcium/calmodulin-dependent protein kinase type 1)
- K01A12.2 (uncharacterized protein)
- Y47D3B.12 (IGFBP N-terminal domain-containing protein)
- ftt-2 (14-3-3 domain-containing protein;14-3-3-like protein 2)
- T14B4.8 (ANAPC4_WD40 domain-containing protein;DPPIV_N domain-containing protein)
- flcn-1 (Folliculin;Folliculin DENN domain-containing protein;UDENN FLCN/SMCR8-type domain-containing protein)
- zer-1 (Zyg eleven-related protein 1)
- rabi-1 (GDP/GTP exchange factor Sec2 N-terminal domain-containing protein)
- kvs-1 (BTB domain-containing protein)
- unc-9 (Innexin;Innexin unc-9)
- kcc-2 (K+/Cl-Cotransporter)
- ptp-3 (Tyrosine-protein phosphatase Lar-like;protein-tyrosine-phosphatase)
- C45G9.8 (uncharacterized protein)
- sol-1 (Suppressor of lurcher protein 1)
- kcnl-3 (Small conductance calcium-activated potassium channel-like protein 3)
- tent-5 (polynucleotide adenylyltransferase)
- Y39B6A.7 (SGNH hydrolase-type esterase domain-containing protein)
- T24C4.5 (DNA primase)
- unc-97 (LIM domain-containing protein unc-97)
- bug-1 (EGF-like domain-containing protein)
- act-2 (Actin-2)
- vab-1 (Ephrin receptor 1)
- kpc-1 (Furin-like protease kpc-1)
- unk-1 (C3H1-type domain-containing protein)
- istr-1 (IST1 homolog)
- fdgt-1 (Facilitated glucose transporter protein 1)
- ddo-2 (D-aspartate oxidase 2)
- flp-9 (KPSFVRF-amide 2)
- nssp-84 (neuronal small secreted protein)
- rmd-2 (TPR_REGION domain-containing protein)
- hsp-25 (SHSP domain-containing protein)
- cdk-4 (Cyclin-dependent kinase 4 homolog)
- F49E2.5 (Nucleolar protein 16;Translation initiation factor IF-2)
- E02A10.3 (EF-hand domain-containing protein)
- C13F10.1 (50S ribosomal protein L6)
- sto-4 (Stomatin-4)
- glb-6 (Globin-like protein 6)
- nssp-70 (Protein sleepless)
- C30E1.9 (ncRNA)
- lin-2 (Protein lin-2)
- cka-2 (Choline kinase A2)
- unc-24 (Band 7 domain-containing protein)
- sor-1 (Sop-2-related protein 1)
- shw-1 (BTB domain-containing protein)
- F21C10.3 (CX domain-containing protein)
- pac-1 (GTPase-activating protein pac-1;PH domain-containing protein;Rho-GAP domain-containing protein)
- cnt-2 (Arf-GAP with ANK repeat and PH domain-containing protein cnt-2)
- C15H9.9 (Protein sleepless)
- magu-2 (MAGUK p55 subfamily member 5)
- clh-2 (Chloride channel protein)
- W03G11.4 (uncharacterized protein)
- rig-3 (Neuronal immunoglobulin domain-containing protein rig-3)
- lin-1 (ETS domain-containing protein)
- lmd-3 (LysM domain-containing protein;Oxidation resistance protein 1)
- acer-1 (Acetyl-CoA hydrolase)
- his-72 (Histone H3.3 type 2)
- phac-1 (Phosphatase and actin regulator 2)
- act-4 (Actin;Actin-4)
- K09F5.6 (Protein tincar)
- K02F2.5 (Conserved secreted protein)
- toca-1 (Transducer of Cdc42-dependent actin assembly protein 1 homolog)
- apr-1 (Adenomatous polyposis coli protein;Adenomatous polyposis coli protein-related protein 1)
- ZK353.10 (Cell division protein FtsL)
- clec-142 (C-type lectin domain-containing protein)
- ras-1 (R-RAS related)
- abts-1 (Anion exchange protein)
- R02D5.1 (GATA-type domain-containing protein)
- unc-1 (Band 7 domain-containing protein;Protein unc-1)
- DH11.5 (C2 domain-containing protein)
- F10G8.8 (PH domain-containing protein)
- ZK1290.5 (putative oxidoreductase ZK1290.5)
- tra-1 (Sex-determining transformer protein 1)
- ZK652.8 (uncharacterized protein)
- magi-1 (Guanylate kinase;Membrane-associated guanylate kinase, WW and PDZ domain-containing protein 2;PDZ domain-containing protein)
- fbxa-24 (DUF38 domain-containing protein)
- ipla-2 (Intracellular phospholipase A2)
- unc-104 (Kinesin-like protein unc-104)
- nep-21 (Neprilysin-2;Neprilysin-21)
- Y97E10C.1 (uncharacterized protein)
- T06F4.1 (uncharacterized protein)
- C35E7.6 (CABIT domain-containing protein)
- unc-13 (Phorbol ester/diacylglycerol-binding protein unc-13;Protein kinase C)
- unc-34 (VASP tetramerization domain-containing protein;VASP_tetra domain-containing protein;WH1 domain-containing protein)
- F32B5.7 (Glycine-rich domain-containing protein 1;VWFD domain-containing protein)
- npr-43 (G-protein coupled receptors family 1 profile domain-containing protein)
- F19C6.2 (uncharacterized protein)
- frpr-6 (G-protein coupled receptors family 1 profile domain-containing protein)
- pkn-1 (protein kinase C)
- gtnt-51 (Glycosyltransferase family 92 protein)
- rskd-1 (PX domain-containing protein)
- ZK721.3 (G_PROTEIN_RECEP_F1_2 domain-containing protein)
- chdp-1 (Calponin homology domain-containing protein)
- spk-1 (Serine/threonine-protein kinase spk-1)
- pry-1 (Axin-like protein pry-1)
- Y39E4B.6 (IK cytokine;Smad nuclear-interacting protein 1)
- C30F12.5 (AbLIM_anchor domain-containing protein)
